Gene list: PMC3812039-pone.0078614.s008.xlsx-Table S3-Table S3 Genes Consistently Differentially Expressed Between EGFR-mutated KRAS-mutated EGFRwt KRASwt Tumors In Four Out Of Five Affymetrix Data Sets EGFR
Species: Homo sapiens
Database: Enrichr library Rummagene kinases
Study: PMC3812039
Set type: gene sets mined from supplementary tables of open-access papers
Resource: https://rummagene.com/

Genes (91):
- DNAJC9 (DnaJ heat shock protein family (Hsp40) member C9)
- DDX21 (DExD-box helicase 21)
- FGGY (FGGY carbohydrate kinase domain containing)
- MEAF6 (MYST/Esa1 associated factor 6)
- PIGV (phosphatidylinositol glycan anchor biosynthesis class V)
- WASHC4 (WASH complex subunit 4)
- PPFIBP2 (PPFIB scaffold protein 2)
- APOH (apolipoprotein H)
- ACSF2 (acyl-CoA synthetase family member 2)
- EIPR1 (EARP complex and GARP complex interacting protein 1)
- ARMCX6 (armadillo repeat containing X-linked 6)
- TRIM38 (tripartite motif containing 38)
- NIPAL3 (NIPA like domain containing 3)
- TNFRSF10A (TNF receptor superfamily member 10a)
- PDSS1 (decaprenyl diphosphate synthase subunit 1)
- NAA60 (N-alpha-acetyltransferase 60, NatF catalytic subunit)
- CTNNBIP1 (catenin beta interacting protein 1)
- DUSP4 (dual specificity phosphatase 4)
- ENC1 (ectodermal-neural cortex 1)
- PIK3IP1 (phosphoinositide-3-kinase interacting protein 1)
- DDAH1 (dimethylarginine dimethylaminohydrolase 1)
- NIPSNAP2 (nipsnap homolog 2)
- EFCAB14 (EF-hand calcium binding domain 14)
- LDLRAP1 (low density lipoprotein receptor adaptor protein 1)
- GTF2E2 (general transcription factor IIE subunit 2)
- PRDM4 (PR/SET domain 4)
- CLDN10 (claudin 10)
- KCNK5 (potassium two pore domain channel subfamily K member 5)
- FAM184A (family with sequence similarity 184 member A)
- EFHC2 (EF-hand domain containing 2)
- WRN (WRN RecQ like helicase)
- IFT140 (intraflagellar transport 140)
- BLVRA (biliverdin reductase A)
- RUSF1 (RUS family member 1)
- PPIF (peptidylprolyl isomerase F)
- PPCS (phosphopantothenoylcysteine synthetase)
- HYI (hydroxypyruvate isomerase (putative))
- TRAPPC3 (trafficking protein particle complex subunit 3)
- SUSD4 (sushi domain containing 4)
- ADGRF5 (adhesion G protein-coupled receptor F5)
- TNFRSF10D (TNF receptor superfamily member 10d)
- KAT8 (lysine acetyltransferase 8)
- ISG20 (interferon stimulated exonuclease gene 20)
- ENTPD4 (ectonucleoside triphosphate diphosphohydrolase 4)
- BAG1 (BAG cochaperone 1)
- GALNT10 (polypeptide N-acetylgalactosaminyltransferase 10)
- RNASE1 (ribonuclease A family member 1, pancreatic)
- EGFR (epidermal growth factor receptor)
- CADPS2 (calcium dependent secretion activator 2)
- TMEM243 (transmembrane protein 243)
- WLS (Wnt ligand secretion mediator)
- PEF1 (penta-EF-hand domain containing 1)
- RFK (riboflavin kinase)
- HMOX2 (heme oxygenase 2)
- STK24 (serine/threonine kinase 24)
- PER3 (period circadian regulator 3)
- THUMPD1 (THUMP domain 1 NAT10 acetyltransferase adaptor)
- ADCY9 (adenylate cyclase 9)
- HLA-DMA (major histocompatibility complex, class II, DM alpha)
- KRAS (KRas proto-oncogene, GTPase)
- MTPAP (mitochondrial poly(A) polymerase)
- NFYC (nuclear transcription factor Y subunit gamma)
- AHR (aryl hydrocarbon receptor)
- HIP1 (huntingtin interacting protein 1)
- SLC15A2 (solute carrier family 15 member 2)
- GGA2 (golgi associated, gamma adaptin ear containing, ARF binding protein 2)
- LRRC31 (leucine rich repeat containing 31)
- GUSB (glucuronidase beta)
- FAAH (fatty acid amide hydrolase)
- SPRED2 (sprouty related EVH1 domain containing 2)
- ELOA (elongin A)
- MRM2 (mitochondrial rRNA methyltransferase 2)
- KIAA0319L (KIAA0319 like)
- FGG (fibrinogen gamma chain)
- RAPGEF5 (Rap guanine nucleotide exchange factor 5)
- SNX13 (sorting nexin 13)
- TXNRD1 (thioredoxin reductase 1)
- ITPR3 (inositol 1,4,5-trisphosphate receptor type 3)
- PYROXD1 (pyridine nucleotide-disulphide oxidoreductase domain 1)
- ELN (elastin)
- AGFG1 (ArfGAP with FG repeats 1)
- CAMTA1 (calmodulin binding transcription activator 1)
- TNFRSF10C (TNF receptor superfamily member 10c)
- MANBA (mannosidase beta)
- TNFRSF10B (TNF receptor superfamily member 10b)
- FGF13 (fibroblast growth factor 13)
- HMGCL (3-hydroxy-3-methylglutaryl-CoA lyase)
- MMP15 (matrix metallopeptidase 15)
- ETV5 (ETS variant transcription factor 5)
- ID1 (inhibitor of DNA binding 1)
- RPS6KA1 (ribosomal protein S6 kinase A1)
